Organism: Homo sapiens
Source: Harmonizome dataset GO Biological Process Annotations 2015
Set type: biological process

Genes (32):
AGO2, BTG2, CCNB1, CDC73, CELF3, CELF4, CNOT1, CNOT7, CPEB3, DAZAP1, HMX2, HSPA8, LEO1, LMNTD2, NCBP1, OBI1, PABPC1, PAF1, POLR2G, PRPF19, RBMX, SF3B4, SLC39A5, SNRNP70, SNW1,
THRAP3, TNRC6B, TNRC6C, TOB1, TRA2B, ZFP36, ZFP64

Gene set: positive regulation of mrna processing
Any process that activates or increases the frequency, rate or extent of mRNA processing. (Gene Ontology, GO_0050685)
Link: http://amigo.geneontology.org/amigo/term/GO:0050685
